Organism: Homo sapiens
Source: Probes & Drugs

Targets (4):
- S1PR1 (sphingosine-1-phosphate receptor 1): cellular pActivity 7.7
- S1PR3 (sphingosine-1-phosphate receptor 3): cellular pActivity 5.68
- S1PR4 (sphingosine-1-phosphate receptor 4): cellular pActivity 5.6
- S1PR5 (sphingosine-1-phosphate receptor 5): cellular pActivity 7.54

Compound: PD179018
